secondary active transmembrane transporter activity
Caenorhabditis elegans, Gene Ontology annotations

Enables the transfer of a solute from one side of a membrane to the other, up its concentration gradient. The transporter binds the solute and undergoes a series of conformational changes. Transport works equally well in either direction and is driven by a chemiosmotic source of energy, not direct ATP coupling. Secondary active transporters include symporters and antiporters.

Identifier: GO:0015291
Synonyms: coupled carrier; electrochemical potential-driven transporter activity; porter activity; porters; secondary carrier-type facilitators
Parent terms: is a active transmembrane transporter activity
Child terms with annotated genes: phosphate transmembrane transporter activity (14); tricarboxylate secondary active transmembrane transporter activity (2); secondary active sulfate transmembrane transporter activity (3); uniporter activity (1); symporter activity (50); antiporter activity (43); secondary active monocarboxylate transmembrane transporter activity (7)
Aspect: molecular function
Evidence codes: IBA biological aspect of ancestor; IEA electronic annotation

Genes annotated directly (1):
- vnut-1 (Major facilitator superfamily (MFS) profile domain-containing protein): enables, IEA

Genes annotated directly: enables, IBA (7):
Y70G10A.3, F21G4.1, Y32F6B.1, F53B1.8, F47E1.4, K02G10.5, F47E1.2

Further genes annotated to more specific terms (102):
- abts-1 (Anion exchange protein)
- abts-2 (Bicarbonate transporter-like transmembrane domain-containing protein)
- abts-3 (Bicarbonate transporter-like transmembrane domain-containing protein)
- ant-1.1 (ADP/ATP translocase)
- ant-1.2 (ADP/ATP translocase)
- ant-1.3 (ADP/ATP translocase)
- ant-1.4 (ADP/ATP translocase)
- B0303.11 (Solute carrier family 12 protein B0303.11)
- bus-12 (uncharacterized protein)
- C09E8.1 (Sodium-and chloride-dependent glycine transporter 2)
- C14C10.1 (Phosphate carrier protein, mitochondrial)
- C33F10.12 (Phosphate carrier protein, mitochondrial)
- C42C1.19 (MFS domain-containing protein;Major facilitator superfamily (MFS) profile domain-containing protein)
- C47E12.2 (ADP/ATP translocase)
- cat-1 (Major facilitator superfamily (MFS) profile domain-containing protein)
- cho-1 (High-affinity choline transporter 1)
- dat-1 (Sodium-dependent dopamine transporter)
- dif-1 (Protein dif-1)
- eat-4 (Major facilitator superfamily (MFS) profile domain-containing protein;putative vesicular glutamate transporter eat-4)
- F01G4.6 (Phosphate carrier protein, mitochondrial)
- F10E7.9 (Amino acid permease/ SLC12A domain-containing protein)
- F25B4.7 (ADP/ATP translocase)
- F41E7.2 (Cation/H+ exchanger transmembrane domain-containing protein)
- F47B8.10 (Major facilitator superfamily (MFS) profile domain-containing protein)
- F56F4.3 (Sodium-dependent dopamine transporter)
- glt-1 (Excitatory amino acid transporter)
- glt-3 (Putative sodium-dependent excitatory amino acid transporter glt-3)
- glt-4 (Amino acid transporter;Putative sodium-dependent excitatory amino acid transporter glt-4)
- glt-5 (Amino acid transporter)
- glt-6 (Putative sodium-dependent excitatory amino acid transporter glt-6)
- glt-7 (Amino acid transporter)
- hmit-1.1 (Proton myo-inositol cotransporter hmit-1.1)
- hmit-1.2 (Proton myo-inositol cotransporter hmit-1.2)
- hmit-1.3 (Proton myo-inositol cotransporter hmit-1.3)
- K11H3.3 (Putative tricarboxylate transport protein, mitochondrial)
- kcc-1 (K+/Cl-Cotransporter;Solute carrier family 12 member 6)
- kcc-2 (K+/Cl-Cotransporter)
- kcc-3 (Amino acid permease;Potassium/chloride cotransporter 3)
- M02D8.3 (uncharacterized protein)
- mcu-1 (Calcium uniporter protein, mitochondrial)
- mfsd-12 (Major facilitator superfamily domain-containing protein 12)
- misc-1 (Mitochondrial 2-oxoglutarate/malate carrier protein)
- mod-5 (Transporter)
- nac-1 (Sodium-dependent low-affinity dicarboxylate transporter 1)
- nac-3 (Sodium-dependent high-affinity dicarboxylate transporter 3)
- ncx-10 (Sodium/calcium exchanger membrane region domain-containing protein)
- ncx-2 (Calx-beta domain-containing protein;Sodium/calcium exchanger membrane region domain-containing protein)
- ncx-3 (Calx-beta domain-containing protein)
- ncx-4 (Sodium/calcium exchanger membrane region domain-containing protein)
- ncx-5 (Sodium/calcium exchanger membrane region domain-containing protein)
- ncx-6 (Putative sodium/calcium exchanger 6)
- ncx-7 (Putative sodium/calcium exchanger 7)
- ncx-8 (Sodium/calcium exchanger membrane region domain-containing protein)
- ncx-9 (Mitochondrial sodium/calcium exchanger protein)
- nhx-1 (Sodium/hydrogen exchanger)
- nhx-2 (Na(+)/H(+) exchanger protein 2)
- nhx-3 (putative Na(+)/H(+) antiporter nhx-3)
- nhx-5 (Sodium/hydrogen exchanger)
- nhx-6 (Sodium/hydrogen exchanger)
- nhx-9 (putative Na(+)/H(+) antiporter nhx-9)
- nkcc-1 (Solute carrier family 12 member 1;Solute carrier family 12 member 9)
- nstp-10 (GDP-fucose transporter;Sugar phosphate transporter domain-containing protein)
- nstp-9 (Sugar phosphate transporter domain-containing protein)
- pbo-4 (Na(+)/H(+) exchanger protein 7)
- pitr-1 (Phosphate transporter)
- pitr-2 (Phosphate transporter)
- pitr-3 (Phosphate transporter)
- pitr-4 (Phosphate transporter)
- pitr-5 (Phosphate transporter)
- pitr-6 (Phosphate transporter)
- R07E3.4 (ADP/ATP translocase)
- slc-17.1 (Sialin)
- slc-25A42 (Mitochondrial coenzyme A transporter SLC25A42)
- slc-28.1 (Concentrative nucleoside transporter C-terminal domain-containing protein;Sodium/nucleoside cotransporter)
- slc-28.2 (Sodium/nucleoside cotransporter)
- slc-5A12 (Sodium-dependent multivitamin transporter)
- slc-9B.1 (Cation/H+ exchanger transmembrane domain-containing protein)
- slc-9B.2 (Cation/H+ exchanger transmembrane domain-containing protein)
- snf-1 (Sodium: Neurotransmitter symporter Family)
- snf-10 (Transporter)
- snf-11 (Transporter)
- snf-12 (Sodium-dependent transporter snf-12)
- snf-2 (Transporter)
- snf-3 (Sodium- and chloride-dependent betaine transporter)
- snf-5 (Sodium-dependent transporter snf-5)
- snf-6 (Sodium-dependent acetylcholine transporter)
- snf-7 (Transporter)
- snf-9 (Sodium-dependent nutrient amino acid transporter 1)
- sqv-7 (UDP-sugar transporter sqv-7)
- sulp-3 (Sulfate permease family protein 3)
- sulp-5 (STAS domain-containing protein)
- sulp-7 (SLC26A/SulP transporter domain-containing protein;STAS domain-containing protein)
- T04B8.5 (Solute carrier family 12 member 9)
- T05F1.8 (Phosphate carrier protein, mitochondrial)
- unc-17 (Vesicular acetylcholine transporter unc-17)
- vpat-1 (MFS domain-containing protein;Major facilitator superfamily (MFS) profile domain-containing protein)
- Y37B11A.3 (Citrate transport protein)
- Y39A1A.22 (Xenotropic and polytropic retrovirus receptor 1 homolog)
- Y47G6A.7 (Sugar phosphate transporter domain-containing protein)
- zipt-15 (Zinc transporter ZIP8)
- zipt-16 (Zrt (ZRT), Irt- (IRT-) like Protein Transporter)
- ZK563.2 (Sodium-dependent phosphate transport protein 2B)
